OTX2 (orthodenticle homeobox 2) (part 6 of 8)
Homo sapiens, GTRD 20.06

Method: at least one ChIP-seq meta-cluster of the factor in the promoter, -1000 to +100 bp from the transcription start site

Bound genes, continued:
MPC1, AL136131.3, PDS5B, IFT74-AS1, AC016738.1, AC104071.1, TOMM40L, ENSG00000271741, GMCL1, PRELID3B, Z93930.2, AC109322.1, ENSG00000259467, DNAJC28, GJD2, SEPTIN11, ICMT-DT, LINC02093, PARD6G, TRIM11, ENSG00000260488, GPA33, ZNF519, ALYREF, PXDNL,
RN7SKP277, AC008581.1, AC009102.1, BMPER, ELP1, TEX55, PTPRO, LRRC45, GATD1, ERG, ENSG00000231837, ENSG00000257433, IRX5, LOC105375635, STX18-AS1, CUX1, LIPE, NLK, TAF9, SLC66A2P1, TMEM63B, EIF3D, ENSG00000279939, MRM2, AC012615.5,
LGALSL, SDHAP1, LRRC40, DOK4, AL359238.1, SNORA37, DAPK2, AC011389.2, NRP1, ACBD4, EXOC6B, FANCI, ATP6AP1, AC011450.1, MBTPS2, ALKBH4, AC007656.1, DHRS13, RRM1, MYO1B, C6orf58, AC106820.4, TRPC5OS, HNRNPA1, DOCK9,
AKAP8L, ENSG00000276718, LOC124904975, PSMB4, NDUFAF7, HSPE1P28, GUSBP1, SNRPD3, ELF3, AC009166.1, RPL10A, LINC02309, PRKCZ, LSM14A, ENSG00000264488, TIGD3, ENSG00000266824, ENSG00000248192, DCLRE1B, TRAM2-AS1, ENSG00000233705, PSME2P3, MKLN1, SEC24C, OLFML2B,
SLC22A4, AC097491.1, ENSG00000273536, ASB9, TMEM260, MTSS2, ARVCF, ENSG00000255452, AC027796.1, IFI27L2, ENSG00000259369, NCK2, SLC22A14, MTA3, LBR, LRIG2-DT, FURIN, CEP44, ENSG00000273270, RAP1GAP, KDM4B, ENSG00000271175, ENSG00000267002, AC037486.1, MIR130AHG,
LAMP2, ENSG00000260170, ATG12, PRICKLE2-AS3, SH2D3A, SAP30L, KDELR1, ENSG00000273155, LINC02482, AL360268.1, LRIG2, AL117332.1, SF3A2, ENSG00000283234, CNOT6, YIPF1, RNGTT, C17orf114, CABLES1, EPB41L2, ENSG00000257681, PSPH, EML6, CXCL2, ATAD3B,
FAR2-AS1, RPS10, AL160408.2, ENSG00000264289, AL356489.2, CAMK4, GDAP1, TRMT13, MRPL48, SNORA24, PIMREG, ENSG00000272853, RBSN, CTSA, C9orf50, ENSG00000176654, TOPBP1, NELL1, ENSG00000266202, ENSG00000227969, RNY1P1, GPRC5A, NBPF11, ENSG00000260282, CCDC71,
TAF8, LOC124903852, LAMP1, CNOT10, LINC02192, RGS7, SULT1C2, FBXO30, CCNB1IP1, TSPYL2, GPAT3, ESRRG, PITX1-AS1, TTI2, ADAMTS12, UQCC1, LOC124900256, CELSR2, DACT3-AS1, SLC6A17-AS1, ENSG00000237499, ACTN2, ZNF43, CTSB, PPP1R18,
MOB3B, MRPL58, RBM17, PARVB, ENSG00000220506, PTEN, CCDC71L, NIP7, MIR3617, TEX46, VEGFD, AC092810.3, CCDC81, HIBCH, NSMAF, SLC35F1, AC104083.1, AP000864.1, AC004223.2, HMGXB3, COQ10A, SF3A1, ENSG00000267689, NFE2L1-DT, AGPS,
AC020719.1, ENSG00000278451, ASPN, ENSG00000228801, ATP6V1G1P5, MRS2, SYBU, SH3BP1, EIF4E1B, RPL23P6, GNPTG, ZNF785, RWDD2A, ENSG00000227773, GATAD2A, BAMBI, ENSG00000255400, ENSG00000270839, SF3B1, GADL1, ZMYM6, DIP2C-AS1, DLD, AFTPH, FCSK,
KAT5, SMPDL3A, ENSG00000267340, RPL18, MIR4801, AL391069.3, ADORA1, AC005355.1, VEPH1, PLEKHH1, IRF1, MACIR, SAR1A, KLHL41, CRIP2, UBE2E2-DT, ENSG00000271991, ENSG00000279174, ENSG00000279715, GTF2H5, DCAF6, ANKRD33B, ZEB1-AS1, ENSG00000279281, AC025576.2,
MSX1, H3P36, SLC25A34, PLCB4, TIGAR, HMGN1, PCBP4, AIMP2, RAB13, COPS9, DVL2, RNU5B-1, NCAPH2, PCNX4, AP003973.2, FUCA1, CNOT4, ZNF516, SSBP1, TMEM215, TADA2B, DDX49, GOT2, HMCN1, NKX3-2,
KLHDC4, MT-TI, ENSG00000214298, MAN1A2, ENSG00000227790, ENSG00000235717, HS6ST2, CLNS1A, SP4, ENSG00000270993, PRELID3A, CD47, IPO11, EMG1-1, GALNT7, PFAS, ANKRD7, AC005537.1, ENSG00000204584, LINC00607, MAPK1, BLTP3B, CHSY1, UMPS, AC013726.1,
SFRP4, CASP8, RPL7P6, SYNJ2, METTL1, BICRAL, LOC101929494, SLC22A5, LPIN1, YTHDF2, ADAP1, MTRFR, COX10, NAV3, AC006441.4, AC073052.2, TYK2, ENSG00000253653, RNU4-59P, RNU4ATAC18P, AC120349.1, AC122683.1, PDHX, AL138767.2, ANGEL1,
RN7SL837P, ENSG00000266501, AC078880.1, AL360012.1, SUGT1-DT, UBR3, SS18, TPPP3, RNU7-13P, ENSG00000270412, GSE1-AS1, DDX59, SLC25A51, FEV, ITGB8-AS1, PTGIS, AC079610.1, CLVS1, LINC02909, IFI44L, ZNF70, LENG8, ENSG00000167807, ZNF69, LINC00504,
RNF114, ID2, CFAP53, MIF, MIR548AK, TRAPPC13, CCDC61, AC090527.3, AL359551.1, FAM76A, LYN, ATG16L1, DENND1A, ENSG00000229473, PDE4DIP, ENSG00000266913, SLC44A4, ENSG00000226683, ENSG00000260526, MSANTD2-AS1, LOC124900366, OR11L1, RN7SL784P, C1QTNF6, ARMCX5,
METTL17, LOC105371773, POU2AF1, ZFP36L1, DNAJB9, RNU7-14P, CDK5RAP3, SYCE2, EGFLAM, ENSG00000250563, SPPL2B, ENSG00000258011, STAG1, CHRM3, MIR760, EPS8, EGR2, ENSG00000279275, NFYB, ENSG00000232915, COL25A1-DT, IPCEF1, ENSG00000269779, AC090912.1, RNF5,
ZRANB2-DT, CPSF6, ENSG00000268620, AL445190.1, USP30, UBL7, CBX2, NSL1, ADAM29, ZNF776, LOC100421385, AL135746.1, FLVCR2, CTNNB1, CPVL-AS2, SLC8A2, ENSG00000270500, PARP3, KCNC1, MFSD11, HECTD1, RN7SL40P, AGBL1, TMEM123, FGF11,
AC074212.1, TEN1-CDK3, UVRAG, MT-TW, AL355001.2, FIGNL2-DT, RPL27A, ENSG00000213885, ENSG00000283221, ENSG00000247570, GDF5, AC040170.1, FABP7, ARHGEF4, WDR11, GALNS, ENSG00000247324, ENSG00000283321, ETFA, IQANK1, CAPN9-AS1, AC245014.3, ZYG11B, PRRX1, MAZ,
EZR, NAV2-AS4, RN7SL831P, CCSER1, ABCA2, ENSG00000244730, ENSG00000236504, BLOC1S5-TXNDC5, CDCA7L, ZNF473, P3H3, SLC31A1, RNU1-80P, CDRT15P3, HNRNPKP1, DERL2, ENSG00000279404, DDX19A-DT, LMBRD2, NEUROG1, MIR548F1, BAHCC1, ADRM1, ERBB3, RNF216,
ENSG00000275038, LYPLAL1-DT, ZXDA, RN7SL377P, NME1-NME2, ASAP2, LINC01558, AC100782.1, DENND4A, RPTOR, SLC6A12, ZBTB20, PCK2, FAM86FP, MIR4521, ENSG00000265794, NWD1, SNORA51, GDPD5, ENPP3, ECPAS, TAF4B, ERN1, BOK, MRPL50,
RP9P, SLIRP-OT1, CDKAL1, ENSG00000233047, LINC02981, PPRC1, BANP, ENSG00000241767, NECAP2, PLEKHA8P1, TCP11L2, CLPB, CC2D1A, ZFP2, FOXA3, PSD2-AS1, ENSG00000238290, ENSG00000255094, STAU2, LINC02709, PAX8, PCYT1B, RUSC1, RFX2, TMEM72,
LOC105376174, LGR5, ENSG00000236850, QSOX1, RNASE4, CEACAM22P, ENSG00000183674, ENSG00000252870, MIR6718, AGBL1-AS1, PRC1, ANAPC7, ENSG00000235084, TNRC6C, SHPRH, CREBL2, EEF2, WDR11-DT, LINC01350, LINC02611, SPINT2, HOXA2, IL6R-AS1, BOLA1, GUK1,
EHBP1, SLC25A29, MPZL1, AC021713.1, LOC124900402, ENSG00000240036, ENSG00000228663, ADGRG1, A2MP1, ZNF429, ENSG00000244493, YLPM1, ZMAT1, GACAT2, CDC42SE1, DNAJA1, ENSG00000270673, SLC9A8, BARX2, DDHD1-DT, ENSG00000253569, ZNF853, RPH3A, ZNF486, DXO,
AF129408.1, EBF2, ACVR2B, TEDC2, ENSG00000228432, ENSG00000229389, RCAN2, AL450992.1, CLN3, ATP6V1C1, POLR2J4, MTCO2P23, GMEB2, RTN2, CAMK2A, ASCC3, SHBG, MIR7155, HES5, IGF1, CCAR1, ENSG00000253917, METTL16, GABRQ, MTIF3,
ZDBF2, LOC107985792, TMEM120A, ZNF398, NISCH, PIK3C2B, ENGASE, FAM171A2, AJUBA, PARP1, MUC5B, TCAF1, HYOU1, GSTK1, CROT, SLC16A1, ENSG00000226945, CRTAM, ENSG00000280420, LOC124904535, AC104435.2, BAALC, IGHE, AC012355.1, TMA16,
ENSG00000227492, TRAV13-2, BLCAP, HNRNPH1P1, ACTA1, IDI1, SSH2, PHF1, DHODH, MAP4K3, TMEM68, DDX23, WASHC2C, PIAS2, AGO1, DEK, MICOS13, VTCN1, FASTKD5, LINC02774, UBQLN4, UBAC2-AS1, VWA5A, MIR125B2, INTS8,
TRMT44, PPP6R2, NHS, ZNF827, RNA5SP146, GAPT, SLCO3A1, RPL23AP82, LOC124903931, ENSG00000279884, ATG14, CCDC77, FDFT1, AL031666.3, NAP1L3, ENSG00000275515, ENSG00000237887, SULT1C2P2, PTPN23-DT, STK38L, CIBAR1, LOC105377853, MSH2, ENSG00000256159, TSPAN1,
CNRIP1, ENSG00000234076, RNA5SP204, SURF1, ACSL3, CCNG2P1, SUOX, DGCR6L, SNORD96A, H1-9P, PAX7, RN7SL329P, AC126773.6, CPE, DEUP1, BCL11A, KCNJ5-AS1, SNORA48, ENSG00000253553, CD1D, LOC124900557, MTOR, RAF1, AP003486.1, GNL2,
MINDY1, IFT38, ENSG00000280734, ENSG00000250264, IFT56, MRAS, PEBP4, TAF1A, MLF1-DT, ATL2, DPAGT1, DCTD, ENAM, HCG20, LOC317727, SCAT2, PPT1, DPY19L1, TMEM220, ABCC3, MYBPC1, NOX5, ELOA2, ZNF474, RNU7-194P,
PLXNC1, SPRY1, ENSG00000175170, DPP10, FBXL13, ABCG2, TMEM14A, AP000350.6, RPS15AP30, TRIM59, AL080248.1, AC022706.1, LRRC74B, C1R, PDXK, AL161729.2, RIC3-DT, DNAH14, TXN, IGHV2-5, SNORD15A, CIZ1, ALDOA, C14orf39, RNA5SP51,
MTRF1, RGL2, PFKP, VAX2, CCDC92B, MTAP, STOML1, WIPF1, DNM2, TBCEL, AC016383.1, ENSG00000272057, F2R, FLJ33534, MAPKAPK2, YIPF5, LY96, PKDCC, RNA5SP43, RNU6-745P, RPL36AP1, AL139393.2, CDC42EP4, AC008063.2, PPP1R13B-DT,
WNK1, TTC4P1, ENSG00000259984, RN7SL834P, AL513185.1, RNF227, UXT, LINC02443, KHDC1-AS1, METTL25B, FNTB, ZNF189, ZMYND19, E4F1, S100A3, DOK6, TUG1, AL137027.1, ATP5PF, ARMCX4, TMED7, TUBGCP6, PABPC4L, PANK4, ZRSR2,
AC008764.6, MAEL, PLAUR, SEMA4C, GATA6-AS1, ENSG00000262583, SEPSECS, AL590714.1, GPI, WDFY1, NPEPPSP1, CLPP, TTC12, STT3A-AS1, ANXA2, ZC3HC1, AC010834.3, AC051619.7, RNU4-49P, C12orf75, LINC02681, KLRK1, CCDC107, RPL7AP82, PRDX6,
XPNPEP3, SCPEP1, ENSG00000279613, AC109471.1, PURA, POLE, TP53I11, RPS28, FAP, NPL, NUDT16L2P, PELATON, AC097478.2, ENPP4, ZNF195, TDRD9, FAF2, MIS18BP1, TRAJ14, AC005520.5, CENPF, PEX13, DENND11, DTNA, ABLIM3,
ABAT, KRTAP19-8, REV3L, DLG2, CDC123, TMX2-CTNND1, PSME3, AL645939.4, GHR, ASIC2, MTND5P30, MAP3K7CL, MKRN2OS, AC022778.1, C2orf15, LINC02154, GZF1, DYNAPP2, AL031687.1, COX16, ENSG00000277583, AC015522.1, RNU6-1214P, KHDRBS1, LOC107986448,
APOBEC3B-AS1, ENSG00000213877, MLPH, C3orf36, AC044839.2, TMX3, CFAP410, ENSG00000241947, FAU, EHD3, MS4A3, TBC1D13, GALNT18, KBTBD6-DT, YPEL5, KATNB1, ENSG00000258674, AMPD2, URB2, MRPS9-AS2, RNU4-86P, ENSG00000260624, RNF130, FBXL20, MIR3622B,
CDCA5, PURB, SLC35C1, EVI5, MTRR, PLCL1, RNU1-103P, C1orf232, RNU6-564P, WIPI1, AL159169.2, TFF1, TM7SF3, HERC3, XYLT2, NBEAL2, ANKRD13D, RNASEK, DLG3, ENSG00000249599, TP73, DKK3, DPH7, ENSG00000226239, ENSG00000257545,
MAPK8IP3, ENSG00000278404, FBXO42, ENSG00000266184, TSPAN19, BAZ1A, VAX1, TSLIG3B, AGO3, HSD17B1-AS1, ENSG00000230515, ATP8B1-AS1, RN7SL630P, U95743.1, ENSG00000248528, AC106874.1, CCDC28A, PATL1-DT, RNVU1-2A, IGSF8, NPW, PRMT5, FAM151B, PAIP2, CDS2,
PRKAR2A-AS1, FGFR3P6, FER1L4, SYP-AS1, PITPNC1, ZNF630, TTC9C, ENSG00000258256, KIF18B, AC098850.2, PRRG1, CACNA2D4, DNAI7, CDC20-DT, LINC01736, ENSG00000213608, MIR6892, AC083880.1, LRMDA, BHLHE23, ZNF600, SLFNL1-AS1, RHOH, RTL8C, ENSG00000241622,
SPACA5, YIF1A, SRM, ITGB1BP2, ARL17B, EN1, KCNJ4, FXYD1, ENSG00000259867, RNVU1-21, KCTD13, WDR7, ASB18, DNAJC3, LNCATV, HAX1, BCHE, FZD4-DT, WDCP, PLS3, JADE3, SYNGR4, ENSG00000257303, AC012615.4, TRGV9,
ANKAR, ENSG00000237959, SMU1, ABCA9, HOXA-AS3, AC092687.1, TRBC2, GAK, RARG, NSRP1, ENSG00000227034, EIF3K, ENSG00000280321, SNRPE, KLF10, MIB2, RN7SKP276, LINC02613, TM2D1, RN7SL635P, PIAS3, SRPK2, AL136460.1, BRD3OS, AC087623.2,
TLR6, AC008250.1, BNC1, WAPL-DT, COL5A1, ZNF473-AS1, RN7SKP7, ABHD17B, ZNF19, CYSLTR1, RAD51B, UBR1, OGG1, ENSG00000228027, SKAP2, BAHD1, JAK1, TOM1, JAG2, C1orf50-AS1, DCST2, MGA, IGDCC4, RPL21P110, LOC124900228,
SLC35A5, RNA5SP277, COX14, ENSG00000279584, TRAJ55, AC132938.2, ENSG00000267598, MSR1, AL121917.2, ZNF235, DEDD2, FDPSP8, AL009181.1, AC079949.1, C1DP5, TXNIP, MINDY2-DT, AC090630.1, MIR4515, AC005912.2, BBLN, Z99572.1, CAPN7, SNX14, ENSG00000255139,
AC112236.2, RNA5SP456, CRB1, NAE1, MIR17HG, RIF1, SPEN, ENSG00000273674, LOC102723944, MRPL16, WDR46, EIF2B1, FAM107B, MANF, ENSG00000276048, AC004908.2, COQ2, MAD2L1, SLIT2, ENSG00000254489, SLC30A10, ZXDC, KIF26A, PPFIA1, SVBP,
ALDH3A2, RHBDD3, AL031658.2, PYGO1, ZNF516-AS1, ANKK1, TRIB2, PMM1, DEPP1, AC009054.1, MIR1207, DERL1, RIT1, EXOSC8, ENSG00000228154, RPL26L1, AC068790.2, LINC01852, MAMDC2-AS1, RNA5SP306, TTLL3, NFKBIZ, GTF2IP4, SOCS6, HSD17B2,
LOC124906209, TBC1D17, HPD, ZNF566-AS1, TMEM255B, GTF2A2, ENSG00000151067, SERPINF1, AL591167.1, LINC02733, STAT4-AS1, ENSG00000236094, RTN4IP1, ENSG00000249055, DEPDC4, ENSG00000227014, MRPL40, MTMR12, AC009487.1, PIH1D1, FSCN1, CIRBP, FLVCR1, CTNNA1-AS1, CSMD2,
ENSG00000235964, KCNAB2, UBE4B, RNU1-2, WASHC2A, AQP6, AC100791.1, SLC16A14, PPEF1-AS1, AC090510.3, ENSG00000227644, MIR1915, SLC14A2, CEP43, FOXD3, CHCHD2, AKAP12, EMX1, ENSG00000233797, ENTREP3, AC123595.2, PIK3R4, AC016405.2, H2BC9, FAM86C1P,
RN7SKP233, VPS41, ENSG00000280129, ENSG00000242111, ORMDL1, FAM86DP, LUZP2, ENSG00000230535, DISC1, C1orf185, OTUD7A, PRXL2C, ENSG00000272367, C3orf38, ENSG00000280177, LINC01890, ENSG00000262801, PSMC1, EIF3A, UFSP2, FGFR1OP2, BAG3, COMMD4, SERTAD2, ERAP2,
ODAD2, IFT22, AL590787.1, CHURC1-FNTB, AC105271.1, TGOLN2, ENSG00000225329, KIAA1671, ENSG00000259635, SAMD11, ENSG00000224412, MTCL1, WDTC1, MTND3P4, LOC101929609, KCTD1, STARD3NL, OTX1, AC008750.5, ST6GALNAC6, EN2, ENSG00000259053, AL392172.1, MT-CYB, THRB,
WDR38, CAVIN1, ABLIM1, RNU6-289P, VPS37C, RNU1-38P, RBFA, MIR1258, RFC5, AC006146.1, ATG7, MGP, PLXNA2, ZNF737, SMIM10L1, MBTPS1, SEMA4A, HMGN3-AS1, MED13L, PLA2G4C, ENSG00000274055, RPL23AP77, LAMTOR1, ENTPD8, NRSN2-AS1,
DOP1B, AL365436.2, NDUFAF6, IFT80, ESM1, RAP2A, APOL2, TMEM164, PELI3, LRRC71, RNF141, FAM3A, ENSG00000249084, RNU1-105P, PLA2G3, PDGFC, LINC01586, DHX40, IFI6, TRAJ61, EPRS1, TBC1D24, MATN1, INIP, ENSG00000253477,
ENSG00000257847, ENSG00000276680, IRX3, CRYGEP, AP002505.1, ENSG00000270252, TTTY14, LOC105371062, ENSG00000259424, AC027682.4, RBBP7, R3HDM4, RRP1B, TSPEAR-AS1, ENSG00000272104, RNU6-392P, AP004609.3, HMCES, ZNF445, AC000041.2, IQCH, CHRNA3, CCDC159, ADCK1, INSC,
CHRNB1, ENSG00000253541, COX8A, AC127496.5, ZNF76, HNRNPA2B1, MRPS9, ENSG00000226330, UPP2, ZNF609, SMG1P1, AC006116.9, DEGS1, FHIT, RPL37, CDKN2C, SUCLG1, ENSG00000256950, SSBP2, ENSG00000277108, SLC30A1, CRIM1, ANKRD23, RPL24, PIGB,
LRRC37B, ZNF341, AL035427.1, AC020910.5, ELF2, ENSG00000249996, RAB2A, MEIOC, TGFBR1, RASL10B, MRPL21, AF127577.3, ENSG00000280186, ZNF843, CFAP52, ING1, PIGS, AGAP2-AS1, CEP57L1, AC073987.1, ZC3H13, ZBTB40, SWAP70, PSMD14-DT, PHKA1,
RPL12P45, CIB2, GTPBP4, ARHGEF19, AC062015.1, LOC107984643, ENSG00000213160, INPP5A, ZNF33B, MIR3160-1, LOC105371899, TMEM53, NOL10, RNU6-462P, SLC35B2, RBM14-RBM4, SNX18, CRAT37, TSPAN5, SLC25A20, MIR3160-2, RAPGEF4, DNAI3, ATXN7L2, AP1S1,
CYB561D1, LAPTM4A, SQLE, TSPAN13, TRIM64DP, CHD4, AL359532.1, GRK5, MPLKIP, NUMA1, BTG2, PRANCR, ENSG00000255966, CCNI, KLHL42, COA3, H4C4, RPS4XP14, ZNF407, RNY4P14, ZNF787, C14orf93, FBXO17, CRY1, ABL1,
ENSG00000251161, AC025257.1, ITGA5, POLR2J, LINC00652, ZNF93, ENSG00000272274, DSCAML1, AC009950.1, DPP3, CDT1, AC009560.1, MIIP, LINC02901, CARM1, ATF4, TMC7, MCL1, NPFFR2, MTNAP1, ENSG00000282988, TUSC3, MIR548AI, FLJ16779, ACD,
AC007953.1, USP6NL-AS1, ZNHIT2, CLEC2B, MAGOH, MCAM, ZNF839, ENSG00000249773, LOC101929657, JOSD2, S1PR3, RNF126, SLC38A4-AS1, LINC01806, FBN2, HCCS-DT, ENSG00000253181, ZNF668, AXL, AC010907.1, DLEU2, TUBA1C, GGH, MYCL, ZBED5,
IL17RB, CHAF1A, ENSG00000267422, ENSG00000229970, BTRC, AC105031.2, DYNLL2, ENSG00000267097, TMT1B, AL354824.1, SNORD118, ENSG00000204685, KCTD7, AC097487.1, UBXN11, LOXL3, AC015845.2, PRRC1, LOC100420386, AP000997.3, ABHD2, BICD1-AS1, THOC2, GEM, ENSG00000270982,
RNU6-317P, CYP1D1P, SRCAP-AS1, C11orf91, RN7SL3, SFPQ, TIMM8A, ZNF850, ENSG00000133961, RRAS, ZFAND5, AL445123.1, SLX9, KIF1A, SLX4, RAB10, PHKB, WLS, CFAP45, DNAJC15, ENSG00000245281, HISLA, UBE2I, ZNF230, WNT9A,
SNORA55, ENSG00000272721, MTND2P23, SH3BGRL3, H2BC12, NCALD, FZD3, AC104123.1, AC092336.1, AC026950.2, ARL3, ZNF20, ENSG00000201078, SYN3, AVIL, VIRMA-DT, AL121820.2, AL138831.1, SUPT4H1, AC009093.2, HOMEZ, TARDBP, RPS21, ENSG00000279631, MAPK8IP2,
SSUH2, KMT2D, ZBTB34, C14orf119, JMJD8, MOB1AP1, AC233992.3, SNU13, CAB39, ENSG00000268173, IL2RA, DYRK3, RN7SKP16, SLIT3, NUP98, ENSG00000234494, ZNF808, SSH1, TRAJ27, KIFC1, FZD8, NDUFAF3, ENSG00000283549, AL132819.1, MAP7D1,
SLC25A21, AL138899.1, ASPSCR1, TMBIM6, CDCP2, FOXN2, TIGD2, COL11A1, CDK13, LMTK3, ENSG00000225205, GABRP, LINC01143, KCNJ2, ALG2, LINC02906, LSM12, ENSG00000223473, CYTH2, MAPK3, NRIP3, RPL5P11, TP53TG1, PUM2, APRT,
ENSG00000238254, IMPA2, AC068790.7, SOX6, SCGB2A1, MIR5188, AC130324.1, ISOC2, AL121989.1, IGFL4, NDRG3, H2AC7, HINT2, ENSG00000235424, TXNDC16, ENSG00000235522, LCIIAR, TPX2, LINC01511, NREP, PAF1, GSTM4, IFNGR2, CFAP68, ARHGAP26-AS1,
ZNF32, MNT, TET1, MTHFD2, GTF2H2C, ENSG00000250602, NAA25, TIMP2, GLYCTK, CHRAC1, NRG2, LINC02272, FAM151A, ENSG00000250508, TMEM250, ZNF528, ENSG00000220804, POGLUT2, UBE2V1P4, SAMD12, LINC00682, TRAJ13, IQGAP3, GTF3C5, TST,
AC136777.1, TRMT112P2, CEP20, DNAH6, BICDL1, MCIDAS, RN7SL525P, RNU6-987P, ENSG00000257808, CBR3-AS1, STXBP3, SLC33A2, SHROOM4, ENSG00000282682, FGF12, AC079336.1, DGLUCY, SDHAF1, PRXL2A, VPS25, TEAD3, DAPK2-AS1, RPL34-DT, CDC45, SIPA1L2,
NOVA1-DT, EIPR1, PTPRR, MIR3135A, YAF2, LRRK1, L34079.3, ENSG00000279212, CCT7, TMEM129, TMED2, Z95331.1, AGA, RNA5SP221, ANAPC15, SGMS1, FRZB, PITPNB, AC010997.5, ENSG00000236244, NIFK-AS1, SUDS3, ZNF599, UBE2E3, CPEB1-AS1,
VN1R20P, ENSG00000254042, PKN3, CD302, PLEKHH2, PLAGL2, LINC00964, RNA5SP21, DSEL, INO80B-WBP1, DOCK3, TUBGCP4, TRAJ51, AC124016.2, BCL2L12, MT-TV, CHROMR, ICAM4-AS1, AL513211.1, CACNG5, LYST, ERRFI1, BCCIP, ENSG00000234871, RPS10P9,
SPRED3, PABPC4-AS1, RETREG2, PCAT4, ENSG00000250103, DENRP4, PLPP6, MTMR11, MIR6775, KBTBD11, AC092903.2, GGA3, HIF3A, DTX4, ZNF716, FOXN4, TMSB15B, TEDC1, SEPTIN9-DT, NPY2R, COX17, UNC13C, LINC03017, ABCA8, ENSG00000100101,
CCDC181, GTF2B, AC008734.2, TRGV5P, HPCAL1, MLC1, B4GALT7, MIR7-3, TMSB4Y, POGK, SLC15A3, NUSAP1, ENSG00000244541, AL360169.1, RPS15P7, RNU6-251P, SNAI3-AS1, ENSG00000130703, TTLL11, LOC105372747, MYLIP, LTBP2, ONECUT2, PIF1, SNORD101,
UPF3B, DSP-AS1, TOP3A, PAFAH1B2P2, LIAT1, ADAMTS19, TOE1, RMP64, PRRG2, CLASP2, AC019193.3, PPIL2, NDRG2, SLA, MDGA1, LINC01605, ZNF460, VPS54, ENSG00000225302, CDC20B, AL355870.1, LOC124901075, SCAF4, AL136359.1, PROX1,
LOC124904695, THUMPD1, DYNC1I1, CCDC39-AS1, NTMT2, USP2-AS1, CXCL11, ROR1, NLRP14, RTTN, PPEF2, SOWAHC, SLC19A1, LINC02661, KNSTRN, DLAT, ENSG00000213228, HDAC11, AC103794.1, AP003064.2, CTSK, PLEKHB1, ENSG00000280904, UBA6, GPAT4,
NUDC, FITM2, PRICKLE2-AS1, AC099786.1, DAPK3, CHTF18, JSRP1, ROBO3, GORASP2, ENSG00000232241, CHD7, AL158166.1, SYT1, ENSG00000229947, XKR9, FAM222A, TF, LINC00881, REEP6, RIOX2, LCDR, KRT18P67, AP4B1, NT5C3A, ENSG00000279393,
ENO2, GGA1, SIKE1, DBF4B, LOC124904411, SNORD84, METTL2B, RBIS, MIR34AHG, AC022613.2, GTF2F1, CCNO, CHTF8, C9orf163, ENSG00000249353, RRP12, PLPP1, ZKSCAN3, AC079385.2, ENSG00000279306, ATP1A1-AS1, SOX3, ENSG00000263125, TOR2A, LERFS,
B4GALT6, AP002812.3, MAPKAP1, CCDC137P1, ISG20L2, RIMS1, AC022001.3, GALNT8, OCIAD1, ASB13, ENSG00000282381, ENSG00000254286, NKILA, SIRT1, AC016745.2, TNRC6A, KRTAP5-14P, DNTTIP1, ENSG00000273734, MIR4674, BMS1, ZNF576, EIF2S3, MIR4664, TNPO2,
ENSG00000251298, DENND1B, ZNHIT3, ENSG00000270321, SOX15, RN7SL241P, LINC01480, LTBP3, COMMD2, ZNF28, PIGN, SMYD3-AS1, SETD9, PIGC, CDON, ZNF141, RPS10P1, ELMOD3, LGR6, DRAM1, KDM3B, FMR1-AS1, ENSG00000224967, AC092117.1, C1QBP,
MSS51, ENSG00000228161, SETD6, ZNF688, PPP2R3C, STK11IP, PTPRF, DSTYK, AC087392.5, GLIS2, CD2BP2, GCNT1, AIRIM, AP000282.1, RCAN3, ENSG00000226386, DNAI2, MFSD6, NDUFB4, ANAPC1, FOCAD-AS1, AC123023.1, SNORA21, CYLD-AS1, SUPV3L1,
DIPK1B, EIF4EBP2, ZDHHC1P1, SLC9A7, MRPL20-AS1, ANKRD65, NRXN1, INTS9, SLFNL1, PRPF39-DT, STXBP1, CRLS1, RPS16, GPHRB, TDRKH-AS1, ENSG00000265888, MAMDC2, ENSG00000224092, TRADD, ENSG00000108516, HNRNPL, HOXA5, C1orf53, HLA-E, ENSG00000270433,
ZNF653, RN7SL33P, AC092958.2, AL133320.2, RAD54L2, USP35, TFE3, ENSG00000253133, PRPF31, UBA2, DCAF8, AC005288.1, NAPB, SLC24A4, ENSG00000206854, AP002336.1, THAP3, GPM6A, AL078590.1, GPATCH8, LOC124904403, ATP5F1E, TMEM256, CETN3-AS1, ENSG00000272273,
ZNF253, MIR4726, ENSG00000264659, SNORA71E, GDPD2, CPNE6, LINC01359, AASDHPPT, KCNC3, ATP6V1D, ENSG00000250890, HSPA1B, USP14, TLE5, SLC25A46, DET1, SNORD28, ENSG00000225869, XYLT1, GSX1, AC092925.1, ENSG00000255507, ESRRA, ENSG00000276100, PIGU,
TAF11, ZFAND3-DT, LOC101927511, GLRX3, MAPDA, ENSG00000235479, NFASC, AC090398.1, GNG3, NT5C, TNFAIP1, RPAP2, HOOK1, LOC124900299, ATRX, ENSG00000233008, LYPLA1, EFNA1, KLF6, RABEP2, ENSG00000266312, LINC01231, GBA1LP, CADM1, MYO15B,
ANO2, CUL3, ZNF385B, RNU6-1304P, GALT, WDR5, ICMT, WDR73, IFITM10, ENSG00000267278, CEP68, ENSG00000237298, RNF103, AQR, CC2D2A, RPS7P5, CNBD2, ENSG00000260289, RPL9, FAM131A, VTA1, ASB15, ENSG00000202360, AC245052.1, DTWD2,
GNGT2, GPD1L, CDC25B, VPS8, MOB1A, NYX, RNY4P20, KBTBD4, ENSG00000280828, RPL3L, CCDC106, FSTL5, TNFSF8, MALSU1, WWTR1-AS1, TRPC1, AC097532.2, QRICH1, CCT7P2, PACS1, DYRK1A, ENSG00000237945, CES3, SLC25A12, ENSG00000256717,
TRPS1-AS1, RNF215, TULP2, ELOVL1, ENSG00000224850, LINC00680, LOC100533670, IGDCC3, AC007663.3, ATP6V0CP3, ATP1A3, MIR1255A, ERBB2, LINC01275, FBXO32, MORC3, FAM120B, TCEAL9, ZNF132, SLCO4A1, WDFY3, ZNF678, ATP8B3, ENSG00000280280, ZCCHC2,
ENSG00000225857, EI24, MAP3K6, FGF14, FPGT, AC007463.1, ENSG00000265061, ENSG00000278050, AC002094.2, OSER1, GFOD3P, AC087190.1, SAMD4B, LOC124900198, MT-TE, KLHL28, TAC1, ENSG00000278934, ENSG00000262304, ENSG00000237092, AC007513.1, TLE6, AL138916.1, CDC50A, CASTOR3P,
ENSG00000273345, ENSG00000277752, ENSG00000259712, CCDC14, NAGPA-AS1, ENSG00000250767, RFX5, AC023300.1, LINC01091, ENSG00000258881, GATAD2B, SASH1, TAX1BP3, TULP4, RNU4-92P, H3-3A, SEC24A, GAPDHP50, TET3, CPLX2, ELOVL5, LEMD3, BAIAP2L1, TRIM67, MT-TA,
AP001999.1, HIF1AN, LGALS8, TRMT61B, TMCO6, HNRNPM, LUC7L, KCNC2, ZNF322, NRIP3-DT, AC079600.3, AL354979.1, MTND4LP22, DARS2, PICK1, TMF1, CD248, ZNF226, ENSG00000164393, CPLANE1, DEPTOR, ZBED3, CCNL2, RAB3IP-DT, PPP6C,
MAGEF1, NRSN1, BUD13-DT, RNU7-169P, STARD4-AS1, ZFYVE26, PRKRA, MAIP1, CYP51A1-AS1, PDPN, RCVRN, CBFB, ZNF804A, MYSM1, NPR1, VMO1, ENSG00000270024, AARS1, AKR7A2, MTMR4, CYB5R2, NAT10, ENSG00000228169, ENSG00000280987, CNTNAP3,
USP34-DT, NYNRIN, ENSG00000269145, NUAK2, SLC44A3-AS1, SESN2, CACNA1G, DESI1, ENSG00000249141, CECR3, UVSSA, C19orf53, RAB35-AS1, ZNF224, CAGE1, AC074032.1, AC023034.2, NELL2, FAM209A, ENSG00000279392, AC024267.6, GCC2, ENSG00000250900, SFXN3, LINC02324,
TCEANC2, RPL7L1P9, ENSG00000224235, LMAN1L, LOC124902860, NCAPG, PEX19, ENSG00000223635, JADE1, ALDH3B1, ENSG00000279841, UPK3B, FCRL4P1, FGF1, TSPAN17, TEX261, ENSG00000213025, TBC1D2B, ATP6V1B2, TRBV6-3, TBC1D4, ENSG00000226209, FLAD1, HSPA6, ENSG00000274549,
SKI, H2AC6, POLR2C, ENSG00000264914, PARM1, ENSG00000280247, FRS3, PGBD2, DLG1, ENSG00000199218, MATN1-AS1, LMNTD1, NOP16, TDRG1, ENSG00000231188, ENSG00000274709, ENSG00000250727, LINC01470, ENSG00000224579, PMS2P4, TMEM186, HILPDA-AS1, CEP19, ENSG00000225933, AL031280.1,
EPAS1, ENSG00000231909, ENSG00000278972, AC243960.1, ENSG00000276784, N4BP2L2, IGF2BP2, TRNT1, LCA5L, GRPEL2, CIAO2B, ACE, SOX5, ROR2, CTSD, MIR548A3, LINC02029, RPL31P59, SLC12A8, ENSG00000282975, TMEM79, FGL1, ENSG00000234061, NELFA, CAPN5,
CSK, SPSB3, GREB1, PTPRN, ENSG00000275448, AMER3, MACF1, NOS1AP, ENSG00000232909, ZIC3, ENSG00000275406, ENSG00000277460, RNU6-1028P, LOC105371240, MIR3613, CDPF1, LDHD, RNF4, SNORA41B, MTND1P5, ENSG00000267765, SRP72P1, SLC13A2, LOC101928392, S100B,
AC087521.3, TM4SF20, PARD3, LAS1L, DAPK1, MAPK7, VPS26C, SCD5, SLC35F2, GLTC1, MSH5-SAPCD1, SOS1, RMDN1, MAX, CENATAC, TRIP13, AC242988.1, MRPS23, MAPK14, FXR2, MVD, PCDHB14, MAPKAPK5P1, CTNND1, CCDC191,
UCHL5, ENSG00000279674, SNORD83A, ENSG00000259286, ENSG00000277994, KBTBD3, MT-CO2, VCPKMT, STXBP6, RLIG1, AP001626.1, MIR4735, MIR4672, AC007991.3, ADAT1, KRT8P19, ENSG00000269014, SCYL2, CEP83-DT, MIR3973, CNGB1, DBN1, TUB, CCL27, THNSL1,
SLC16A12, ATP1B2, RNA5SP89, MIR874, ACVR2B-AS1, ENSG00000260572, UBA7, FER, AC007448.3, POLN, SLC26A4, ENSG00000258571, CACYBP, TG, OXR1, ENSG00000163156, IRS2, ENSG00000272436, TMTC1, SEZ6L2, ZSWIM6, ENSG00000279243, PTPRJ, HTR1A, TMC4,
MAML1, ENSG00000253105, PPIAP86, ENSG00000231793, DYNC1LI2, TRIM51, ZNF503-AS2, LAMB1, KIAA2013, PIGH, AL162171.1, EIF3G, RPL37A-DT, ENSG00000283580, GAPDHP54, ARFGAP3, AL591030.1, ENSG00000228810, DRG2, EVA1C, AC026691.1, PHB2, RNU7-90P, NDST3, PNISR,
ENSG00000270977, TRAF2, GPR107, ZNF628, LINC02024, TNFRSF21, PGAP1, ENSG00000266929, PPM1F, DNAJB5-DT, AC113146.1, ZNF114, EFR3A, SMAD6, VEZT, KMT5C, EPN3, SUB1, BUD31P1, ENSG00000232196, RECQL5, ULBP2, PINLYP, SPOPL, NCBP2,
SLC4A5, UQCC6, AL445288.1, PRDM10, PTBP1, LINC01126, AC013727.1, SEMA4D, AC114730.1, GNB1L, PHACTR2P1, AHCYP5, SLC6A6, RASSF5, ARMC9, TMEM102, NPM1, ZNHIT1, GSAP, AL049747.1, NR1D2, EXT1, AC108868.2, ALG5, AC010504.1,
ACKR3, SLC22A20P, RNU6ATAC6P, SLC16A6, TPRKB, RGS20, SYNE3-AS1, MT-ATP6, PDCD2L, C18orf15, LOC105372480, TENT5B, GNAT2, RTKN, PRDM14, RN7SL168P, AC068880.3, DIPK2A, FCMR, ENSG00000267168, RN7SL832P, KCNMA1-AS2, PDE6H, TMEM42, RAP1GAP2,
ENSG00000273736, CLSTN3, TUBB4B, NEMP1, ENSG00000279491, RMND5A, TRIM65, ENSG00000229345, THAP8, ENSG00000242337, ENSG00000268744, TEPSIN, CDK6, ENSG00000273618, FRA10AC1, ATP5F1D, LMO3, PTPN14, ENSG00000279098, CAPG, BLTP2, JPT1, ID3, TWNK, GMNC,
UBE2R2, WASF3, AC010424.3, TMEM237, RNASEH2A, WASHC5-AS1, ENSG00000272524, AL161757.2, WFDC3, LINC01968, RBM14, MYC, KBTBD11-OT1, AC010205.1, SMG1, USP13, AC006504.7, ZZZ3, FBXO8, AC010198.1, ENSG00000258325, BBX, ENSG00000237453, TUBB2A, RRP9,
EWSR1, DYNLL2-DT, RPL12P34, ZNF416, PARS2, ENSG00000236617, PADI1, MIR570, AGTRAP, NDEL1, RNU4-1, TRCR1, LOC100130612, DDX10, DELEC1, RAD23B, CIDECP1, PIKFYVE, ZBTB18, TRPC7, AP1AR, HCG18, TP53INP1, CALM1, SMIM9,
AL353746.1, TNIP2, TRIM51G, PBXIP1, STARD13-AS, HSPB8, AL158152.2, CST9, TPRX1, COX10-DT, CFAP298, LOC105376070, MCM10, AC012368.1, DIABLO, LOH12CR2, WTAP, STXBP5-AS1, RPN2, ENSG00000173867, LIG4, ENSG00000214283, OPRM1, ALDH7A1, MIF4GD,
AC005944.1, FANCE, SMARCA1, RPL7P17, CEP85, BARD1, CAPN10, ZSCAN5B, THBS4-AS1, ENSG00000237265, KRTAP7-1, KCTD18, TMEM214, QNG1, CYP24A1, RN7SL430P, AC006449.1, PACSIN3, KIAA0319L, KLHDC8B, AC103769.1, FAM133B, ENSG00000277563, COPS6, EPS15L1,
MPP2, AP001330.4, CDK2AP1, AC013394.1, ZMAT3, KIF12, AL157937.1, NCKIPSD, DSTN, SCAF8, NFKBIL1, CACNA1I, ENSG00000196096, DCAF7, COA4, SSR4, AL589923.1, ZNF525, TRAPPC6A, ENSG00000225138, BNIP3, H4C2, ENSG00000203804, ENSG00000283084, RNU4-2
